ZBED6 (zinc finger BED-type containing 6)
Homo sapiens, ChEA3 tissue library, urinary

Content: genes co-expressed with the factor in samples of this tissue

Co-expressed genes (300):
RC3H1 MAP3K2 INO80D BLTP1 ATAD2B GDAP2 USP34 USF3 ASH1L CLOCK MBD5 ZNF654 WDFY3 PIKFYVE TNRC6B ZC3H11A FRYL BIRC6 VCPIP1 ASXL2 SETD2 EVI5 ELK4 ZBTB37 NBEAL1
EDEM3 VPS13D ZBTB41 RP11-176H8.1 BAZ2B TET2 SOS1 BMPR2 ZNF407 UBR3 KMT2C AKAP11 PUM2 PLEKHA3 NF1 DCUN1D1 NIPBL CEP350 MKLN1 VPS8 PIK3CA CNOT6L KLHL24 HERC1 CHD9
MGA UBN2 ROCK2 ZNF148 ZNF800 ERBIN UBR1 FNIP1 DENND1B ATR SMG1 TRIP12 LRRTM2 LRBA ZNF106 ARID2 RALGAPA1 RABGAP1L TMPPE SYDE2 OMG TOGARAM1 USP15 SESTD1 ALMS1
NOTCH2NLA SNX13 ARAP2 ITSN2 RASA2 CCNT2 INSYN2A ZNF141 CRYBG3 DNAJC13 JMY ARID1B INTS6 KIDINS220 HYCC2 ZNF292 CENPC PCNX1 LCOR HECTD1 SCYL3 ARMC8 MON2 HEATR5B ZNF460
DNAJB14 WDR26 SKIL STRN TULP4 TBCK ZNF451 PBRM1 MAB21L2 ZNF808 UBE2W CLASP1 FAM117B GPATCH2 VPS13B RAPGEF2 RASAL2 AAK1 SMG1P1 BTBD7 ZNF644 AFF4 ANKRD17 UBR4 ARHGAP5
RICTOR VPS13C ATXN7 AGO4 MLH3 LATS1 EPC2 AC026348.1 MYO9A SP3 AC024560.3 SLC30A7 TBL1XR1 LPP RBM12B LNPEP ANKRD44 UBR5 ZZZ3 ACAP2 RP11-454F8.2 ZNF678 CLHC1 AFG2A SLC25A39P1
NUFIP2 RFX7 RAPH1 NHLRC2 SBNO1 TLK1 SPG11 POFUT3 CHD2 PFN1P2 SCAF11 TRPM7 GCSAM RSBN1 DENND4A SMG1P3 RP11-10L12.2 GGNBP1 SPICE1 DDI2 MTCO3P11 PARP8 PCDHGB8P ARFGEF1 LRRN3
ZMYM6 RP11-177N22.2 REV1 RP11-453N18.1 ILF2P1 PGAP1 DICER1 UHMK1 YES1P1 TMEM14EP KLHL28 RNF169 AC002543.2 KANSL1 NPAP1 OR7A19P RELCH FBXO11 MKRN5P SP1 MSL2 CDK13 ZBTB20 RP11-288H12.3 NFAT5
GSK3B USP24 VPS54 PURB NCOA2 TASOR SFT2D2 RP3-472M2.2 GOLGB1 RP1-37M3.8 ZYG11B PSME4 NKTR MED13 LCORL RP11-479F13.1 KDM5A HELZ ANGEL2 DUTP7 TSGA10 GIGYF2 CAMSAP2 TAF1 PSMD10P1
RUFY2 THADA MARK2P8 PEX13 KAT6A AC006461.2 PPARGC1B ZNF836 RP11-539G18.1 GS1-124K5.2 RGPD8 HOOK3 PATJ ERCC6 KRABD5 ATP11B PCF11 BPTF FBXL4 ZFYVE26 MBNL1 NCOA3 ATXN1 RREB1 SLMAP
RP11-16E23.4 ZMYM2 ATP7A PURA STXBP5 DMXL2 UBR2 KANSL1L PTPN4 ARF1P2 GPR22 PAN3 RP11-351O1.4 RP11-274B21.1 ATF7IP CCSER1 MYSM1 AVL9 RCOR3 EPS15 ZNF484 KMT2A RP11-46A10.6 GPATCH2L MYCBP2
MIA3 RP11-393I2.2 DOP1A MAML3 TIGD1 ZNF708 BRAF BBX EML6 DIP2C-AS1 ZNF81 RO60 CCDC186 ZNF652 JAK2 APC SENP7 CDC42BPA RP11-420A21.1 EXOC1 RP11-99A14.1 TRIP11 CERT1 FAT1 LINS1
